# tRNA dihydrouridine synthesis

Organism: Homo sapiens
Source: Gene Ontology annotations
Aspect: biological process
Evidence codes: IBA biological aspect of ancestor; IDA direct assay; IEA electronic annotation; IMP mutant phenotype

The process whereby a uridine in a transfer RNA is converted to dihydrouridine.

Genes annotated directly (4):
- DUS1L (dihydrouridine synthase 1 like): involved in, IDA PMID:34798057; IDA PMID:39354220; IEA
- DUS3L (dihydrouridine synthase 3 like): involved in, IDA PMID:34556860; IMP PMID:34798057
- DUS2 (dihydrouridine synthase 2): involved in, IDA PMID:26429968; IDA PMID:34798057; IDA PMID:38680565; IBA
- DUS4L (dihydrouridine synthase 4 like): involved in, IDA PMID:34798057; IEA

Identifier: GO:0002943
Parent terms: is a tRNA modification
